Transcription factor: SPL13B (AT5G50670)
Species: Arabidopsis thaliana
Database: AGRIS AtRegNet

DAP-seq targets, PMID 27203113 (1060):
5PTASE11, AAP4, ABCC10, ABCC5, ABCF2, ABR1, ACA4, ACD32.1, ACS12, ACT8, ADF5, ADS1, ADS2, AFB3, AGD4, AGF2, AGL20, AGL21, AGL44, AGL46, AGL66, AGL8, AGP10, AIG1, ALMT1,
ANNAT3, AO1, APK2A, APL, ARF11, ARF1A1C, ARF8, ARG1, ASG7, ASPG1, AT1G01305, AT1G01450, AT1G01570, AT1G02320, AT1G02813, AT1G03010, AT1G03180, AT1G03830, AT1G04280, AT1G04680, AT1G04780, AT1G04850, AT1G06100, AT1G06650, AT1G06720,
AT1G06980, AT1G06990, AT1G07850, AT1G08315, AT1G08440, AT1G09480, AT1G09500, AT1G09730, AT1G10640, AT1G10980, AT1G12667, AT1G12938, AT1G14260, AT1G14345, AT1G14600, AT1G14730, AT1G15330, AT1G15610, AT1G16320, AT1G16510, AT1G16515, AT1G16700, AT1G19210, AT1G19390, AT1G19810,
AT1G19840, AT1G21530, AT1G22030, AT1G22160, AT1G22490, AT1G22690, AT1G23205, AT1G23500, AT1G24530, AT1G24620, AT1G25422, AT1G25460, AT1G26170, AT1G26690, AT1G26730, AT1G26773, AT1G27550, AT1G28400, AT1G29000, AT1G29740, AT1G30016, AT1G30190, AT1G30340, AT1G30720, AT1G30814,
AT1G30925, AT1G31355, AT1G31690, AT1G33500, AT1G33530, AT1G33760, AT1G33840, AT1G35535, AT1G35760, AT1G36105, AT1G36320, AT1G42410, AT1G43230, AT1G43722, AT1G44830, AT1G47350, AT1G47530, AT1G47880, AT1G47980, AT1G48640, AT1G49230, AT1G49450, AT1G49460, AT1G49520, AT1G49570,
AT1G49750, AT1G51290, AT1G51810, AT1G52140, AT1G52211, AT1G52630, AT1G53290, AT1G54200, AT1G54920, AT1G55260, AT1G55380, AT1G55440, AT1G55790, AT1G56140, AT1G56150, AT1G56345, AT1G56640, AT1G56670, AT1G56710, AT1G58037, AT1G60150, AT1G60783, AT1G61050, AT1G61090, AT1G61660,
AT1G61830, AT1G62333, AT1G62420, AT1G62500, AT1G62780, AT1G62870, AT1G63010, AT1G63300, AT1G64065, AT1G64385, AT1G64405, AT1G64628, AT1G65483, AT1G66300, AT1G67105, AT1G67820, AT1G67910, AT1G68140, AT1G68180, AT1G68220, AT1G68330, AT1G68390, AT1G68700, AT1G68820, AT1G68940,
AT1G69572, AT1G69760, AT1G70020, AT1G70780, AT1G70782, AT1G71200, AT1G71410, AT1G71870, AT1G72240, AT1G72340, AT1G72490, AT1G75388, AT1G75570, AT1G75580, AT1G75730, AT1G76010, AT1G76210, AT1G76580, AT1G76600, AT1G76830, AT1G77640, AT1G78040, AT1G78400, AT1G78820, AT1G78830,
AT1G79130, AT1G80020, AT1G80450, AT1G80500, AT2G01023, AT2G01372, AT2G01840, AT2G03640, AT2G04046, AT2G05820, AT2G05910, AT2G06240, AT2G06570, AT2G06750, AT2G08986, AT2G10965, AT2G11010, AT2G11210, AT2G11330, AT2G12083, AT2G14380, AT2G14980, AT2G16380, AT2G16592, AT2G16594,
AT2G16790, AT2G17160, AT2G17442, AT2G17785, AT2G18150, AT2G19210, AT2G19803, AT2G20100, AT2G20920, AT2G21220, AT2G22530, AT2G23067, AT2G23160, AT2G24130, AT2G24240, AT2G24693, AT2G24700, AT2G25130, AT2G25460, AT2G25730, AT2G27280, AT2G27830, AT2G28280, AT2G28660, AT2G28680,
AT2G28810, AT2G28920, AT2G30060, AT2G30230, AT2G30310, AT2G30760, AT2G31005, AT2G32710, AT2G33220, AT2G33350, AT2G33630, AT2G33850, AT2G34060, AT2G34357, AT2G34360, AT2G34990, AT2G35450, AT2G36540, AT2G36690, AT2G36950, AT2G37440, AT2G37600, AT2G37650, AT2G38180, AT2G38390,
AT2G38600, AT2G39490, AT2G40010, AT2G40500, AT2G41550, AT2G43150, AT2G43310, AT2G43420, AT2G43470, AT2G43860, AT2G43880, AT2G44380, AT2G45040, AT2G45220, AT2G45840, AT2G47210, AT3G01085, AT3G01311, AT3G02125, AT3G02290, AT3G02910, AT3G02960, AT3G03290, AT3G04050, AT3G04980,
AT3G05858, AT3G06019, AT3G06145, AT3G06410, AT3G06470, AT3G06520, AT3G06590, AT3G07270, AT3G09580, AT3G09930, AT3G09960, AT3G10300, AT3G11415, AT3G11740, AT3G11825, AT3G12470, AT3G12835, AT3G12840, AT3G13590, AT3G13898, AT3G13980, AT3G14395, AT3G14431, AT3G14920, AT3G15040,
AT3G15480, AT3G15604, AT3G15970, AT3G17160, AT3G17720, AT3G18360, AT3G18779, AT3G19320, AT3G20220, AT3G21050, AT3G21140, AT3G21650, AT3G21940, AT3G22060, AT3G22072, AT3G22160, AT3G22410, AT3G22800, AT3G22937, AT3G22968, AT3G22970, AT3G23860, AT3G23955, AT3G25660, AT3G25725,
AT3G25870, AT3G28230, AT3G28500, AT3G28674, AT3G28915, AT3G29050, AT3G29255, AT3G29420, AT3G29660, AT3G30416, AT3G30705, AT3G30711, AT3G30841, AT3G33055, AT3G33058, AT3G33570, AT3G33572, AT3G41761, AT3G41979, AT3G42570, AT3G42700, AT3G42763, AT3G42798, AT3G43528, AT3G43826,
AT3G43880, AT3G44035, AT3G45070, AT3G45910, AT3G46382, AT3G47210, AT3G47630, AT3G47940, AT3G48745, AT3G49070, AT3G49210, AT3G51540, AT3G51870, AT3G52270, AT3G52440, AT3G52527, AT3G52530, AT3G53140, AT3G53270, AT3G53680, AT3G54804, AT3G55700, AT3G56408, AT3G56880, AT3G57400,
AT3G57580, AT3G57770, AT3G57850, AT3G58130, AT3G58770, AT3G59630, AT3G60238, AT3G60420, AT3G60680, AT3G60690, AT3G61280, AT3G61610, AT3G61820, AT3G61825, AT3G61826, AT3G62060, AT3G62840, AT3G62950, AT3G63095, AT3G63240, AT3G63290, AT4G00305, AT4G01490, AT4G01505, AT4G02340,
AT4G02820, AT4G02940, AT4G03876, AT4G03920, AT4G04120, AT4G04130, AT4G04140, AT4G04692, AT4G05145, AT4G06568, AT4G06571, AT4G06637, AT4G06700, AT4G07470, AT4G07583, AT4G07932, AT4G08145, AT4G08460, AT4G08570, AT4G08602, AT4G09130, AT4G09160, AT4G09530, AT4G10070, AT4G10140,
AT4G10490, AT4G12423, AT4G12490, AT4G13050, AT4G13495, AT4G13505, AT4G13720, AT4G14740, AT4G14905, AT4G15061, AT4G15740, AT4G15960, AT4G16008, AT4G16165, AT4G16560, AT4G16670, AT4G16745, AT4G17080, AT4G17670, AT4G18250, AT4G18450, AT4G18660, AT4G18840, AT4G19220, AT4G19239,
AT4G19430, AT4G19800, AT4G21903, AT4G22485, AT4G22505, AT4G22630, AT4G22650, AT4G22960, AT4G23540, AT4G24015, AT4G24140, AT4G24200, AT4G24204, AT4G25310, AT4G26020, AT4G26055, AT4G26190, AT4G26940, AT4G27250, AT4G27510, AT4G27652, AT4G28160, AT4G28380, AT4G29200, AT4G30820,
AT4G31740, AT4G32800, AT4G32950, AT4G33080, AT4G33945, AT4G34950, AT4G35510, AT4G36090, AT4G36180, AT4G36590, AT4G36820, AT4G36850, AT4G37180, AT4G38225, AT4G38280, AT4G38860, AT4G38870, AT4G39280, AT4G39700, AT4G39795, AT5G01200, AT5G01720, AT5G01732, AT5G01750, AT5G03120,
AT5G03310, AT5G03620, AT5G04170, AT5G04500, AT5G04840, AT5G05050, AT5G05600, AT5G06800, AT5G07260, AT5G07625, AT5G08565, AT5G09570, AT5G10020, AT5G10210, AT5G10350, AT5G10560, AT5G10830, AT5G10980, AT5G11350, AT5G11560, AT5G11760, AT5G12010, AT5G12420, AT5G13210, AT5G13548,
AT5G16960, AT5G17190, AT5G17570, AT5G17980, AT5G18260, AT5G18420, AT5G18640, AT5G19090, AT5G19257, AT5G19880, AT5G21100, AT5G21960, AT5G22100, AT5G22320, AT5G22670, AT5G22860, AT5G23700, AT5G23989, AT5G24200, AT5G24593, AT5G25050, AT5G25550, AT5G25770, AT5G25820, AT5G26060,
AT5G26090, AT5G26350, AT5G27170, AT5G27603, AT5G27730, AT5G27920, AT5G28200, AT5G28662, AT5G28765, AT5G28830, AT5G29380, AT5G31804, AT5G34810, AT5G34820, AT5G35400, AT5G35460, AT5G36080, AT5G36090, AT5G37170, AT5G37442, AT5G37476, AT5G37485, AT5G37870, AT5G38290, AT5G39230,
AT5G39570, AT5G40540, AT5G40640, AT5G40800, AT5G41280, AT5G41800, AT5G44380, AT5G44600, AT5G45180, AT5G45350, AT5G46720, AT5G48790, AT5G49100, AT5G49465, AT5G49580, AT5G51410, AT5G51520, AT5G51890, AT5G52050, AT5G52055, AT5G52355, AT5G52450, AT5G52882, AT5G53260, AT5G53500,
AT5G54150, AT5G55040, AT5G56350, AT5G56975, AT5G57170, AT5G59000, AT5G59330, AT5G60080, AT5G60260, AT5G61680, AT5G61865, AT5G61890, AT5G62280, AT5G63087, AT5G63180, AT5G63350, AT5G64100, AT5G65370, AT5G66010, AT5G66817, AT5G66820, AT5G67050, AT5G67140, AT5G67290, AT5G67350,
ATARCA, ATBFRUCT1, ATCHX13, ATE1, ATECP31, ATG18D, ATHB13, ATHM3, ATL9, ATM, ATOEP16-4, ATOZI1, ATSPS4F, AUF1, AVA-P1, BAG2, BAP1, BCA4, BGAL11, BGAL12, BGAL14, BGLU11, BGLU27, BGLU28, BGLU47,
BGLU7, BHLH101, BIN2, BIOF, BRCC36A, BRG2, BRU6, BT4, BXL1, BXL2, bZIP42, bZIP44, bZIP6, CALS5, CAMBP25, CAO, CAT7, CBSX5, CCB3, CCD8, CCR1, CENP-C, CH1, CHLM, CID9,
CKX3, CLE11, CLPP6, CNGC15, COL4, COPT2, CPK18, CPL1, CRU3, CSDP1, CSLB04, CUC3, CYCB3;1, CYP705A3, CYP709B3, CYP715A1, CYP71A22, CYP71B29, CYP78A7, CYP81D1, CYSD2, DABB1, DAD1, DFL1, DREB1A,
DREB2B, DRM3, ECB2, EDA40, EER4, ELI3-2, EMB2423, EMB2756, EMB3114, EMB3136, ERD1, ERD5, ERF2, ERF38, ERF4, ESP, ESR1, EXL7, EXPA12, EXPA14, EXPA17, EXPA6, EXT3, FAF2, FAF3,
FAF4, FAR5, FBH3, FD, FIP1[V], FLA17, FOLT1, FRD3, FRO1, FRO5, FRS9, FSD1, ftsh3, GA20OX1, GAE5, GASA6, GATA11, GATL7, GDH1, GER2, GG1, GH3.9, GIP1, GIS, GLTP1,
GLTP3, GOS12, GPAT1, GPAT3, GPAT6, GPDHC1, GPRI1, GR, GRF11, GRF2, GRP16, GSL11, GSTL3, GSTU6, HA1, HA11, HA4, HAB1, HAM2, HAT2, HB-8, HB28, HB40, HB53, HCC1,
HDG9, HERK2, HK2, HMG, HOS3-1, HPL1, HRS1, HSFC1, HSL2, Hsp70b, HTA11, IAA2, IDL3, ILR1, IPT5, IPT7, iqd15, IRX12, IRX14-L, J2, JAG, KAN2, KCS19, KEG, KRP6,
KU70, LACS1, LARP6c, LAS1, LBD11, LBD2, LCB1, LCR38, LCR68, LCR69, LFY, LHCB4.1, LOX3, LOX5, LPP4, LRB1, LSH4, LSH8, MAC3A, MAF4, MAG2, MAKR2, MAKR3, MAP65-7, MAP65-8,
MAPKKK18, MAPKKK5, MBD5, MBF1C, MC4, MCC1, MEE55, MES19, MES4, MIM, MIR156d, MIR161, MIR168b, MIR169b, MIR169c, MIR319b, MIR397b, MIR398b, MIR398c, MIR408, MIZ1, MKK10, MKK9, MOS1, MOT1,
MRN1, MSRA5, MTPB1, MYA2, MYB108, MYB15, MYB52, MYB55, MYB56, MYB68, MYB72, MYB80, NAC010, NAC061, NAC067, NAC090, NAP5, NCED3, NCED4, NCS1, NDL1, NDL3, Nek7, NF-YA2, NHX2,
NHX6, NIA2, NRAMP6, NRT2.3, NRT2.6, NUDT22, NUP1, OFP1, OFP18, OPT8, OZF2, P1R1, p24delta5, P4H13, PAB6, PAI2, PAP1, PAS1, PDLP2, PFD5, PGL1, PGP1, PGSIP7, PHT1;3, PHYD,
PHYLLO, PI4K GAMMA 7, PID, PIN4, PIN6, PIP2;5, PIRL6, PLDP2, PLL2, Pnsl5, PP2C52, PR5K, PRHA, PRP4, PRX52, PTAC16, PUB25, PUB26, PUM4, PUX3, RAB18, RALFL34, RAP2.7, RAPTOR1, RAX2,
RBL, RBOHB, RBP47C, RCAR1, RE2, RGF3, RGP2, RH36, RH39, RL4, RLF, RLM1, ROPGAP3, ROPGEF14, ROXY1, RPS18C, RPS4, RR18, RR2, RSL1, RTFL18, RUS2, SAUR36, SBT1.3, SCAB1,
SCE1, scpl47, SDG2, SDP6, SEC61 BETA, SGP2, SGT, SHA, SIEL, SIP2, sks14, SKS2, SLAH2, SOS2, SPIK, SPL11, SPPL4, SS3, STI, STL2P, STN7, SULTR4;2, SUS6, SUT2, SYP72,
TAR1, TCP9, TED4, TEL1, TEM1, TET10, TIFY7, TIL1, TIM23-3, TIP2;3, TIR1, TOC159, TOPII, TPD1, TPPB, TPPC, TPPD, TPR14, TPS02, TPS03, TPS11, TRM17, TRM23, TRM25, TRM28,
TSB1, TTL1, TTN5, TUB8, TUF, UBC18, UCN, UGT74F2, UGT84A2, UMAMIT34, UNE1, VIN3, VSR2, WAVH2, WNK10, WOX12, WRKY22, WRKY31, WRKY33, WRKY42, WRKY48, WRKY55, WRKY57, WRKY69, XTH13,
XTH14, YUC10, YUC11, YUC6, ZF1, ZFP5, ZIP2, ZIP7, ZPR1, ZW2
